# PMC10134362-CAM4-12-8452-s004.xlsx-Venny-694 In Cis WT Down

Organism: Homo sapiens
Source: Enrichr library Rummagene signatures
Set type: gene sets mined from supplementary tables of open-access papers
Resource: https://rummagene.com/

Labelled down (622):
ABCC2, ABL2, ACP4, ADAMTS1, ADAMTS5, ADAMTSL1, ADCY9, ADGRG6, ADGRV1, AFF2, AGO3, AHCYL2, AHNAK, AK9, AKAP5, AKAP9, ALCAM, ALG11, AMMECR1, ANKFN1, ANKRD1, ANKRD12, ANKRD33B, ANO9, AOC2,
AOC3, ARAP2, ARFGEF2, ARHGAP20, ARHGAP26, ARHGAP42, ARID4B, ARL14EP, ARMCX3, ASB18, ASH1L, ASS1, ASXL2, ATAD2, ATL3, ATOH8, ATP2B1, ATP6V0A2, ATXN7, B3GALNT2, BACE1, BBS10, BCAT1, BCL2L11, BEND7,
BEST1, BLTP3A, BRAF, BRAP, BRCA2, BRF2, BRPF3, BTAF1, C1QTNF9, C1QTNF9B, C5AR1, CAPN13, CAPN7, CASS4, CASZ1, CCDC163, CCDC174, CCDC50, CCNE2, CD101, CD74, CDC25A, CDC42BPA, CDKL3, CEACAM1,
CEACAM21, CEACAM5, CEACAM6, CEACAM7, CELSR3, CENPQ, CEP120, CEP152, CEP350, CFAP100, CFAP251, CHAC1, CHD1, CHIC1, CHRM3, CILP2, CLDN15, CLIP1, CLK1, CLSPN, CLSTN2, CNBP, CNKSR3, CNTN4, COBLL1,
COL20A1, COL4A4, COXFA4L2, CPEB3, CPT1A, CREBBP, CRYBG3, CYP2E1, DCP1A, DCUN1D2, DDR2, DDX21, DENND4C, DENND5B, DGKE, DGKH, DHX33, DIAPH2, DKK2, DLC1, DLL4, DMXL1, DNAAF1, DNAH1, DNHD1,
DOCK3, DPY19L2, DPY19L2P1, DPY19L2P2, DRC2, DRGX, DST, DUSP16, DUSP26, E2F2, EDARADD, EDEM3, EEA1, EGFR, EIF1B, EIF2AK3, ELF1, ELOVL2, EP300, EPB41, EPB41L5, ERCC4, ERN1, ESPNL, ESRP1,
FAAH, FAM13B, FAM169A, FAM209A, FAM209B, FAM76B, FANCM, FAR1, FAT4, FBXL3, FCGBP, FGF9, FICD, FIGN, FILIP1L, FLNC, FLRT2, FNDC3B, FNIP1, FOXA1, FOXD3, FOXJ2, FOXN3, FOXO1, FOXO3,
FOXP1, FZD5, GABPB2, GAL3ST1, GALNT13, GARRE1, GDAP1L1, GLI3, GLRB, GLT8D2, GNG13, GNMT, GPR35, GPR63, GPT2, GPX8, GRHL1, GRIN2C, GRIP1, GUCY1A2, GZF1, GZMM, H2BC11, H2BC13, HARBI1,
HAUS2, HCFC2, HCN4, HDAC4, HERC1, HERPUD1, HHIP, HIF1A, HIVEP1, HIVEP2, HOXD10, HS3ST3B1, HS6ST3, HSPA13, HSPA4L, HTR7, HUNK, HYCC2, IGSF9B, IL16, ILDR2, INSC, INSM2, INSYN2B, INTS7,
ITPR3, ITPRIP, JMJD1C, JMY, KBTBD8, KCNB1, KCNC1, KCNG2, KCNH1, KCNT2, KDM7A, KHDC4, KIAA1614, KICS2, KIF17, KIF21A, KIT, KITLG, KLF7, KLHL11, KLHL15, KLHL23, KLHL28, KLHL30, KLK14,
KMT2A, KMT2C, KRABD5, KSR2, LCOR, LDB3, LEAP2, LEMD3, LGR5, LIN28B, LIN52, LIN54, LMTK2, LNPEP, LNX2, LOX, LPAR1, LRP1B, LRP2, LTN1, LYSMD3, MAN2A2, MAP3K1, MBLAC2, MCTP1,
MED12L, MED13L, MET, MFAP3, MFAP4, MFSD6, MGA, MGAT4A, MGME1, MID1, MIER3, MIOX, MIS12, MITF, MKLN1, MR1, MRGPRD, MRPS25, MSANTD1, MSX2, MTARC1, MTDH, MTSS2, MYCBP2, MYOCD,
N4BP2, NAP1L2, NAT8, NAT8B, NBEA, NBEAL1, NCOA1, NEB, NEGR1, NEXN, NFAT5, NIPAL3, NKPD1, NOCT, NPAT, NPC1L1, NPM2, NR2C2, NR3C1, NSUN3, NXPH2, ODC1, ONECUT2, OPHN1, ORC6,
OSBP, OVGP1, OVOL2, P2RX2, PAN2, PCDH11X, PCDH11Y, PCDH9, PCF11, PCLO, PDE3B, PDIK1L, PDPK1, PDPK2P, PELI2, PEX5L, PHC3, PHLDB2, PHLPP2, PHOSPHO2, PKD1, PKDREJ, PLAC8L1, PLAG1, PLCXD2,
PLIN4, PLRG1, PLSCR4, PLXDC2, PM20D2, PNRC2, POLR2A, POLR3D, POMK, PPARA, PPM1E, PPM1L, PPP1R14C, PPP1R15B, PPP2R5A, PPTC7, PRKAA2, PRKAB2, PRKDC, PRMT3, PRNP, PROK2, PSG1, PSG3, PSG4,
PSG6, PSG7, PSG8, PSG9, PTCH1, PTCHD1, PTER, PTGFR, PTPN13, PUM1, PYGO1, QKI, QRICH2, QSER1, RAB39B, RAB8B, RAD50, RAE1, RANBP2, RASAL2, RASEF, RASGRP1, RBL1, RC3H2, RCN1,
REEP1, REL, RELN, REPS2, REST, RFWD3, RFXAP, RIF1, RMC1, RNF169, RO60, RPA2, RPAP2, RPRM, RPS6KA5, RSPO2, RUNDC3B, RYR3, S100PBP, S1PR1, SACK1B, SAP30L, SATB2, SBSN, SCML2,
SCN11A, SCN8A, SDE2, SELENOI, SEMA6D, SERAC1, SERPINE3, SETD7, SEZ6L, SH3GL2, SHOC2, SIGLEC1, SIGLEC24P, SIGLECL1, SIK2, SLC10A5, SLC10A7, SLC13A3, SLC1A2, SLC1A3, SLC30A1, SLC31A1, SLC33A1, SLC38A1, SLC38A2,
SLC39A14, SLC6A19, SLC7A1, SLC7A11, SLC7A2, SLC9A2, SLF2, SLFN12, SLFN12L, SLFN5, SLFNL1, SLIT2, SLU7, SMAD9, SMCHD1, SMCR8, SMIM13, SNCAIP, SNX30, SOCS4, SOX15, SP4, SPAG9, SPEN, SPIRE1,
SPNS2, SPON1, SPTY2D1, SRFBP1, ST6GALNAC3, ST8SIA6, STKLD1, STON2, STRC, STRCP1, STRIP2, STX3, STXBP5L, SVEP1, SYDE2, SYNE1, SYNJ1, SYPL2, SYT14, TAF3, TAF4B, TAS2R4, TBC1D10C, TBC1D23, TBX18,
TBX20, TBX4, TET3, TF, THSD7A, TLCD4, TLE1, TLR6, TMEM140, TMEM154, TMEM170A, TMEM217, TMEM217B, TMEM236, TMEM245, TMEM268, TMEM269, TMEM38A, TMPPE, TMPRSS9, TOLLIP, TOP3A, TOPORS, TPH1, TRIM23,
TRIM25, TRIM33, TRIO, TRMT9B, TRPC3, TRPS1, TTBK2, TTI2, TUBE1, TULP4, TYRP1, TYW5, UBAP2, UBIAD1, UBN2, UBR3, UFM1, UHRF1, UNC5CL, URB2, USP31, USP37, USP44, USP49, UTP14A,
UTP14C, UTP25, UTRN, VCPIP1, VPS13B, VSX1, VWA5B2, VXN, WDR36, WFIKKN1, WNK3, WRN, XPO4, XRCC2, XYLT1, YJEFN3, ZBED6, ZBTB1, ZBTB11, ZBTB20, ZBTB21, ZBTB40, ZBTB41, ZBTB43, ZBTB6,
ZBTB7C, ZC3H12B, ZCCHC14, ZCCHC8, ZDBF2, ZDHHC11, ZDHHC11B, ZDHHC21, ZDHHC22, ZEB2, ZFAND3, ZFHX4, ZHX1, ZKSCAN7, ZKSCAN8, ZMYND11, ZNF124, ZNF136, ZNF143, ZNF267, ZNF280C, ZNF281, ZNF35, ZNF354B, ZNF367,
ZNF483, ZNF486, ZNF506, ZNF521, ZNF551, ZNF622, ZNF644, ZNF670, ZNF679, ZNF704, ZNF722, ZNF735, ZNF770, ZNF780A, ZNF780B, ZNF791, ZNF804A, ZNF836, ZNF841, ZNF852, ZXDA, ZXDB

Study: PMC10134362
